# L-ascorbic acid transmembrane transporter activity

Organism: Mus musculus
Source: miEAA, miRPathDB GO Molecular function mature

microRNAs (2):
mmu-miR-141-3p, mmu-miR-200a-3p
